regulation of neuron projection development
Bos taurus, Gene Ontology annotations

Any process that modulates the rate, frequency or extent of neuron projection development. Neuron projection development is the process whose specific outcome is the progression of a neuron projection over time, from its formation to the mature structure. A neuron projection is any process extending from a neural cell, such as axons or dendrites (collectively called neurites).

Identifier: GO:0010975
Parent terms: is a regulation of plasma membrane bounded cell projection organization
Regulates: regulates neuron projection development
Child terms with annotated genes: positive regulation of neuron projection development (54); negative regulation of neuron projection development (38); regulation of axonogenesis (43); regulation of dendrite development (45); regulation of dendritic spine morphogenesis (16); regulation of neuron projection regeneration (12); regulation of axon guidance (6)
Aspect: biological process
Evidence codes: IBA biological aspect of ancestor; IEA electronic annotation; ISS sequence or structural similarity

Genes annotated directly (4):
- AKT1 (AKT serine/threonine kinase 1): involved in, IEA; ISS
- NCS1 (neuronal calcium sensor 1): involved in, ISS
- NDEL1 (nudE neurodevelopment protein 1 like 1): involved in, IBA; IEA
- PSEN1 (presenilin 1): involved in, ISS

Genes annotated directly: involved in, IBA (4):
TBR1, ZNF365, CAMK1D, GSK3A

Genes annotated directly: involved in, IEA (9):
A0AAF6ZDH4, ARF6, CAMK2G, CCDC88A, KIF26A, MARK1, NTNG1, NTNG2, PLXNB2

Further genes annotated to more specific terms (147):
- DGKG (diacylglycerol kinase gamma)
- ARHGAP35 (Rho GTPase activating protein 35)
- STYXL1 (serine/threonine/tyrosine interacting like 1)
- NOVA2 (NOVA alternative splicing regulator 2)
- RTN4IP1 (reticulon 4 interacting protein 1)
- INPP5F (inositol polyphosphate-5-phosphatase F)
- PLXNB1 (plexin B1)
- PAK3 (p21 (RAC1) activated kinase 3)
- VIM (vimentin)
- PRKD1 (protein kinase D1)
- MARK2 (microtubule affinity regulating kinase 2)
- POU4F2 (POU class 4 homeobox 2)
- EPHA7 (EPH receptor A7)
- BMP5 (bone morphogenetic protein 5)
- LPAR1 (lysophosphatidic acid receptor 1)
- CSMD3 (CUB and Sushi multiple domains 3)
- SEMA4D (semaphorin 4D)
- NTRK2 (neurotrophic receptor tyrosine kinase 2)
- RAPGEF2 (Rap guanine nucleotide exchange factor 2)
- CNTF (ciliary neurotrophic factor)
- CAMK2B (calcium/calmodulin dependent protein kinase II beta)
- FBXW8 (F-box and WD repeat domain containing 8)
- CIB1 (calcium and integrin binding 1)
- SEMA3G (semaphorin 3G)
- FKBP1B (FKBP prolyl isomerase 1B)
- CDH2 (cadherin 2)
- DHX36 (DEAH-box helicase 36)
- ISLR (immunoglobulin superfamily containing leucine rich repeat)
- ISLR2 (immunoglobulin superfamily containing leucine rich repeat 2)
- LRRK2 (leucine rich repeat kinase 2)
- TWF2 (twinfilin actin binding protein 2)
- PLA2G3 (phospholipase A2 group III)
- RTN4 (reticulon 4)
- PRKCI (protein kinase C iota)
- RETREG3 (reticulophagy regulator family member 3)
- NGEF (neuronal guanine nucleotide exchange factor)
- MAP2 (microtubule associated protein 2)
- LRP4 (LDL receptor related protein 4)
- EFHC2 (EF-hand domain containing 2)
- TNIK (TRAF2 and NCK interacting kinase)
- CDK5 (cyclin dependent kinase 5)
- LZTS1 (leucine zipper tumor suppressor 1)
- PLXNA3 (plexin A3)
- RAP2A (RAP2A, member of RAS oncogene family)
- APOE (apolipoprotein E)
- ZNF296 (zinc finger protein 296)
- KIF21A (kinesin family member 21A)
- ALK (ALK receptor tyrosine kinase)
- NEFL (neurofilament light chain)
- CDKL3 (cyclin dependent kinase like 3)
- RAP1A (RAP1A, member of RAS oncogene family)
- THY1 (Thy-1 cell surface antigen)
- PTK2B (protein tyrosine kinase 2 beta)
- MT3 (metallothionein 3)
- MAP6 (microtubule associated protein 6)
- NEDD4L (NEDD4 like E3 ubiquitin protein ligase)
- COBL (cordon-bleu WH2 repeat protein)
- LYN (LYN proto-oncogene, Src family tyrosine kinase)
- SS18L1 (SS18L1 subunit of BAF chromatin remodeling complex)
- ANKRD27 (ankyrin repeat domain 27)
- NEU4 (neuraminidase 4)
- SHOX2 (SHOX homeobox 2)
- NCKIPSD (NCK interacting protein with SH3 domain)
- ATOH7 (atonal bHLH transcription factor 7)
- EFNA1 (ephrin A1)
- NTRK1 (neurotrophic receptor tyrosine kinase 1)
- MAP3K13 (mitogen-activated protein kinase kinase kinase 13)
- LRRC7 (leucine rich repeat containing 7)
- EFNA5 (ephrin A5)
- SCARF1 (scavenger receptor class F member 1)
- SRCIN1 (SRC kinase signaling inhibitor 1)
- RAPGEF1 (Rap guanine nucleotide exchange factor 1)
- RELN (reelin)
- DAB2IP (DAB2 interacting protein)
- DIP2B (disco interacting protein 2 homolog B)
- SDC2 (syndecan 2)
- SNX3 (sorting nexin 3)
- KANK1 (KN motif and ankyrin repeat domains 1)
- PTN (pleiotrophin)
- BMP7 (bone morphogenetic protein 7)
- MEGF8 (multiple EGF like domains 8)
- CRMP1 (collapsin response mediator protein 1)
- CBFA2T2 (CBFA2/RUNX1 partner transcriptional co-repressor 2)
- PLXNB3 (plexin B3)
- OBSL1 (obscurin like cytoskeletal adaptor 1)
- DSCAM (DS cell adhesion molecule)
- CDK5R1 (cyclin dependent kinase 5 regulatory subunit 1)
- PACSIN1 (protein kinase C and casein kinase substrate in neurons 1)
- GAK (cyclin G associated kinase)
- FUT9 (fucosyltransferase 9)
- STK24 (serine/threonine kinase 24)
- CAPRIN1 (cell cycle associated protein 1)
- JUP (junction plakoglobin)
- FIGNL2 (fidgetin like 2)
- PLXND1 (plexin D1)
- PTPRS (protein tyrosine phosphatase receptor type S)
- CAMSAP2 (calmodulin regulated spectrin associated protein family member 2)
- PAK2 (p21 (RAC1) activated kinase 2)
- YTHDF1 (YTH N6-methyladenosine RNA binding protein F1)
- NEDD4 (NEDD4 E3 ubiquitin protein ligase)
- HECW2 (HECT, C2 and WW domain containing E3 ubiquitin protein ligase 2)
- EFNB3 (ephrin B3)
- SETX (senataxin)
- PAK1 (p21 (RAC1) activated kinase 1)
- GORASP1 (golgi reassembly stacking protein 1)
- ABL2 (ABL proto-oncogene 2, non-receptor tyrosine kinase)
- LRRC4C (leucine rich repeat containing 4C)
- BAG5 (BAG cochaperone 5)
- HECW1 (HECT, C2 and WW domain containing E3 ubiquitin protein ligase 1)
- PTK6 (protein tyrosine kinase 6)
- SEZ6 (seizure related 6 homolog)
- NDNF (neuron derived neurotrophic factor)
- MAG (myelin associated glycoprotein)
- CAPRIN2 (caprin family member 2)
- CHN1 (chimerin 1)
- SEMA7A (semaphorin 7A)
- GDI1 (GDP dissociation inhibitor 1)
- BMPR2 (bone morphogenetic protein receptor type 2)
- SNAPIN (SNAP associated protein)
- ZFYVE27 (zinc finger FYVE-type containing 27)
- CAMK1 (calcium/calmodulin dependent protein kinase I)
- KIAA0319 (KIAA0319)
- SLITRK1 (SLIT and NTRK like family member 1)
- PAFAH1B1 (platelet activating factor acetylhydrolase 1b regulatory subunit 1)
- TUBB2B (tubulin, beta 2B class IIb)
- EFNB2 (ephrin B2)
- ALKAL2 (ALK and LTK ligand 2)
- SARM1 (sterile alpha and TIR motif containing 1)
- GRN (granulin precursor)
- CUX2 (cut like homeobox 2)
- MYLIP (myosin regulatory light chain interacting protein)
- TSKU (tsukushi, small leucine rich proteoglycan)
- EP300 (E1A binding protein p300)
- FKBP4 (FKBP prolyl isomerase 4)
- ADGRB3 (adhesion G protein-coupled receptor B3)
- MGARP (mitochondria localized glutamic acid rich protein)
- CUL7 (cullin 7)
- RAB21 (RAB21, member RAS oncogene family)
- SIPA1L1 (signal induced proliferation associated 1 like 1)
- ARHGAP44 (Rho GTPase activating protein 44)
- WNT5A (Wnt family member 5A)
- EPHA4 (EPH receptor A4)
- RTN4RL1 (reticulon 4 receptor like 1)
- SLIT2 (slit guidance ligand 2)
- EPHA3 (EPH receptor A3)
- AVIL (advillin)
- SPOCK1 (SPARC (osteonectin), cwcv and kazal like domains proteoglycan 1)
